Gene list: neonatal hypotonia
Species: Homo sapiens
Database: Harmonizome dataset HPO Gene-Disease Associations
Description: Muscular hypotonia (abnormally low muscle tone) manifesting in the neonatal period. (Human Phenotype Ontology, HP_0001319)
Link: http://compbio.charite.de/hpoweb/showterm?id=HP:0001319
Set type: phenotype
Association: gene-phenotype associations by mapping disease genes to disease phenotypes
Measurement: association by data aggregation

Genes (75):
ACOX1, ACTA1, ALG11, AMPD1, AP4B1, AP4E1, AP4M1, ARX, ATP2B3, BCS1L, BIN1, BRAF, CAMTA1, CASK, CHKB, CNTN1, COL6A1, COL6A2, COL6A3, CPT2, DECR1, DLAT, DST, EARS2, EGR2,
ERCC6L2, FGFR1, FKRP, FLNA, FOXG1, GLYCTK, GNPTAB, HSD17B4, ITGA7, LYRM4, MAGEL2, MED12, MEGF10, MPZ, MRPS16, NEB, NSD1, OCRL, PDHX, PDSS2, PEX1, PEX10, PEX12, PEX16, PEX2,
PEX26, PEX3, PEX6, PGAP1, PRPS1, RYR1, SCN4A, SDHA, SDHAF1, SELENON, SHANK3, SLC12A6, SLC16A2, SLC25A22, SLC6A8, SOX10, SUMF1, TMCO1, TPM3, TSFM, TUBA8, UPB1, UQCC2, VPS13B, VPS53
